Organism: Homo sapiens
Source: miEAA, NPInter mature

microRNAs (6):
- hsa-miR-96-5p
- hsa-miR-129-5p
- hsa-miR-33a-3p
- hsa-miR-33b-3p
- hsa-miR-182-3p
- hsa-miR-1271-3p

microRNA set: CD97
